# INSRR (insulin receptor related receptor)

Organism: Homo sapiens
Source: KEA3, ARCHS4.coexp library
Content: genes co-expressed with the kinase across public RNA-seq samples

Co-expressed genes (300):
SPMIP9, DNAJB8, MYLK3, HMGB1P23, NUMBL, DNM1P34, TXNDC2, USP6, CRACD, SPPL2C, OR11K1P, GOLGA8F, NRBP1, FAM153A, HAND2, VN1R32P, LRRC37A3, TBC1D28, KIF2B, LRRC37A4P, PEAK1, AGAP13P, RET, SMG1P7, SAPCD2P2,
CCDC187, ARVCF, TBC1D3D, LRTM3, PHOX2A, OR2J3, SPATA3, FAM186A, SLC6A2, STRA6, LRRC37A11P, GARIN5B, NTRK1, ISG20L2, PCSK4, PPP1R2C, PRR30, CCDC196, PRSS58, MTND6P24, AKNAD1, SMCO4, IGLVVI-22-1, PRAMEF13, SOX30,
DPY19L2P2, PRM3, PIRT, OTOL1, CCDC188, ANKRD54P1, SPATA31C2, HCN4, DISP2, NUTM2G, PDE10A, GARIN6, RNF151, GOLGA2P6, DNM1P51, ACTRT1, SPATA31F2P, TBC1D3, GSG1, ANKRD33, ADAM6, TBC1D3P1, ACTL7B, DBH, TSSK2,
TBATA, ZNF585B, STK32C, BTBD7, CHRNA3, ALK, YAP1P2, SRRM5, SLC25A1P2, TPPP2, LCNL1, ZNF445, CTAGE1, TEX35, RNY4P13, ZCCHC13, TBC1D3B, CNKSR3, TBC1D3G, NPIPA1, GTF2IP12, RNF148, RGS22, HMCN2, POLR1HASP,
CCDC125, SPZ1, STARD9, CCDC136, GOLGA8G, NT5DC4, TSPY20P, OR2H1, TP53TG3HP, PLEKHA6, FAM9A, HDAC1P1, RASEF, OR52K1, COL10A1, L2HGDH, GOLGA6L5P, SPATA31A1, TPH1, NEFHP1, GTF2IP20, GOLGA6L2, FAM169BP, ALOX12P1, PRRT4,
MTND5P8, FAM222A, TSSK1B, MEX3B, SPATA31D1, LELP1, OR4A6P, NSUN4, SLC22A20P, NDP, OR6C1, GOLGA6C, WTIP, SPATA32, CACNA1A, PHOX2B, PRM2, SEPTIN7P2, LRRIQ4, ALLC, LPIN1, KNOP1P3, EVX2, TTLL8, GOLGA8UP,
SPATA31A6, NUPR1, CIMAP2, HSPA7, REXO1L1P, BEGAIN, NPIPB4, ANKRD53, GOLGA6A, WHRN, POU2AF1, SPATC1, PRSS37, AKAP1, CPAP, BNIP3P31, LRRC37A6P, MAGEB5, GOLGA6L3P, SPEM1, H2AP, SPANXN1, TSKS, CSNK1A1L, PHF1,
CALR3, TMEM31, GIGYF2, SPATA31E3P, DUSP21, AXDND1, LRRC37A9P, CABS1, IGSF9, PHF2, CICP18, MYH7B, SSPOP, REXO1L2P, FAM27E3, SPATA31D3, SHD, PLCH2, CELF3, GTSF1L, PRM1, DUX4L19, ETV3L, NUP210P1, SPATA31F1,
CIMAP1D, TESK1, TBC1D3H, IGSF9B, CELSR3, KIF26A, RPL7P35, KCNB1, CCDC33, SMIM10, TRIM42, GOLGA6D, FSCB, CWH43, DRICH1, SPATA31D5P, HOMER2P2, SPATA31A3, FNDC8, CCDC63, H1-9P, CCDC154, TOMM22P4, RTL1, ADAMTS4,
TTC7B, SPATA31A5, ATXN3, TBC1D3F, AKAP4, TPD52L3, MARCHF11, CFAP144P1, IGHV3-42, CAPS2, RPL23AP61, UNC5B, SMCP, ODF1, CST8, OR8A1, TLX2, SPATA31E1, MS4A14, ROCK1P1, TBC1D26, GOLGA2P9, ARL10, GOLGA6L22, STPG3,
GOLGA6L7, SMARCE1P7, CYLC1, SLIT3, HLA-V, SPANXN5, TBC1D29P, LINC01347, ANKRD13B, RGS5, FAM187B, GOLGA6L10, BPIFA3, HOMER2P1, TNP1, MROH5, ELOA3DP, PRPH, GOLGA6L6, GADL1, MROH7, IGKV1D-22, ACSBG2, GOLGA6B, CNGB3,
OR7E156P, PHB1P17, CCDC185, TBC1D3P2, GARIN1B, TOMM22P2, TEKT5, PVALEF, BTBD19, SUN5, HSFY1P1, PTH1R, NUDT3, HNRNPA1P29, SPATA31C1, TTC34, GPX5, LMNTD2, RPL12P3, GARIN3, UBQLNL, TMEM191C, ALMS1, RPL31P57, IGKV1-22
